Organism: Mus musculus
Source: Gene Ontology annotations
Aspect: biological process
Evidence codes: IDA direct assay; IEA electronic annotation; IMP mutant phenotype; ISO sequence orthology; ISS sequence or structural similarity

Genes annotated directly (8):
- Bmp6 (bone morphogenetic protein 6): involved in, IEA; ISO
- Fgfbp3 (fibroblast growth factor binding protein 3): acts upstream of or within, ISO
- Pde2a (phosphodiesterase 2A, cGMP-stimulated): involved in, ISS; ISO
- Pde3a (phosphodiesterase 3A, cGMP inhibited): involved in, IEA; ISO
- Ptp4a3 (protein tyrosine phosphatase 4a3): acts upstream of or within, IMP PMID:24403062
- Tgfb1 (transforming growth factor, beta 1): involved in, IEA; ISO
- Trpv4 (transient receptor potential cation channel, subfamily V, member 4): involved in, IMP PMID:23136043; ISO; IEA
- Vegfa (vascular endothelial growth factor A): acts upstream of or within, IDA PMID:10617467; IDA PMID:24403062 | involved in, ISO; IEA

Genes annotated directly: involved in, ISO (7):
Sell, Il18, Cxcr2, Ccl4, Sbpl, Sbp, Capn1

Genes annotated directly: involved in, ISO; IEA (5):
- Ehf (ets homologous factor)
- Spry1 (sprouty RTK signaling antagonist 1)
- Tacr1 (tachykinin receptor 1)
- Tacr2 (tachykinin receptor 2)
- Ucn (urocortin)

Further genes annotated to more specific terms (6):
Tjp2 Tjp3 Tjp1 Ocln Apoe Angpt1

GO term: positive regulation of vascular permeability
Any process that increases the extent to which blood vessels can be pervaded by fluid.
Identifier: GO:0043117
Synonyms: up regulation of vascular permeability; up-regulation of vascular permeability; upregulation of vascular permeability
Parent terms: is a regulation of vascular permeability
Child terms with annotated genes: positive regulation of transport across blood-brain barrier (1); positive regulation of blood-brain barrier permeability (5)
